ARL1 (Saccharomyces cerevisiae): relations recorded in curated interaction databases

ARL1 interacts with ARL3 (BioGRID) [PMID 22767516]; GGA2 (IntAct) [PMID 18418388]; MON2 (IntAct/BioGRID) [PMID 12052896, 16219684, 18418388]; NAB2 (BioGRID) [PMID 19840948]; SSA1 (IntAct) [PMID 19536198]; SSA2 (IntAct) [PMID 19536198]; SYT1 (BioGRID) [PMID 20841378, 26966233]; TPK1 (BioGRID) [PMID 16319894]; VPS53 (IntAct/BioGRID) [PMID 12620189]; VPS54 (IntAct/BioGRID) [PMID 12620189].
ARL1 is in a complex with MON2 (IntAct) [PMID 14681455, 20477991]; NEO1 (IntAct) [PMID 14681455, 20477991].